Transcription factor: TBX20 (T-box transcription factor 20)
Species: Homo sapiens
Database: ChEA3 tissue library, fibroblast
Content: genes co-expressed with the factor in samples of this tissue

Co-expressed genes (300):
RP11-415I12.2, C7, SERPINA3, COL4A4, C1QTNF1, AQP5, SRPX, C6, PLCXD3, TMEM229A, CHST1, LAMA2, PNMA2, ABCA8, TMEM132C, MAOA, GPR158, GATA4, CFH, SPRY1, COXFA4L2, DACT2, C3, CDH5, CYP4X1,
MGP, PDE10A, CPD, NFIB, BMX, SYNPO, MYH13, RBMY2NP, GATA6, BMP6, FAM163B, APOE, HHIP, PDE1A, PLXNA4, AHR, COL4A3, PPP1R1B, ZBTB16, UNC5C, ABCA9, MELTF, SLC6A4, DEPTOR, ZBTB45P2,
FMO2, EFEMP1, RPS6KA2, VCAN, HMCN1, PAPPA, NPR1, ABCA6, ALDH1A2, PLSCR4, TSPAN8, ACSM5, TLR4, MYRF, WT1, SPARCL1, AF228730.13, SH3D19, SRGN, DMD, RP11-107E21.1, SIX2, TMC3, CADM3, ADAMTSL2,
HTR4, C5orf46, TGFBR2, COL4A2, CD244, A3GALT2, DYSF, HSPG2, ARHGAP6, PROS1, AFAP1, APBB2, RBMY2OP, CACNA2D1, FAIM2, CTD-2008O4.1, MYH10, GATA5, PLCL1, ALDH1L1, ENG, MICAL2, XPNPEP2, KCNT2, LAMB1,
GGTLC4P, CREG1, GPIHBP1, FZD4, SH3RF2, COL4A1, NID2, MYCT1, CHI3L1, ADAMTS15, LMO2, CCDC80, MTRNR2L10, CH17-8C20.4, CXCL1, VIPR1, PRR15, EBF2, ADAMTS12, DDIT4, SLC22A23, SPOCK1, EGFL7, LAMC1, MYC,
KIF13B, IL6, RP11-561N12.5, RAPH1, ADAM3B, SERPINA9, RP1-27C22.1, NPPB, COL3A1, GGT5, EBF3, CTB-55P19.1, PLIN1, RTL9, CD200, ALDH7A1P2, GAREM1, MECOM, PDLIM3, FKBP5, NID1, MLC1, UNC5B, OSMR, IL1A,
CUX1, KSR1, CSF2RB, ROR2, KRT7, PLOD2, UBE2U, CDCP1, CHI3L2, TXNDC5, BUD13P1, RP11-648L3.1, ATP13A3, ITPR1, OR1F12P, TOMM22P6, ANGPT2, SORBS2, CMAHP, TNS1, CH17-296N19.1, CEBPD, PLXND1, SESTD1, SULT1E1,
CAVIN2, CCDC42, ITGAV, LAMA5, PTGFRN, CXCL6, SLC1A1, GLIS3, NAV1, MLXIP, ACSM1, PIK3C2A, AK4, MROH2B, UBE2H, ARHGEF37, ARHGDIB, ZNF117, GRB10, EDN1, FNDC3B, BHLHE41, PDE3A, CARD6, PKP2,
F8, PPL, SH3PXD2B, EFNB1, IL33R, SLC25A15P3, PLOD1, ANGPTL4, RP11-460N20.7, VEGFA, PKHD1L1, SINHCAFP3, ERN1, CYGB, SEL1L3, ARHGAP25, PCDH10, RARA, LLNLF-191C12.1, ZPR1, FLI1, LSP1, HEG1, HSD11B1, PCDHGA12,
RUSC2, ACER2, CHSY1, LRP5, NCOA7, ANKRD6, BAHCC1, THBS2, PGM1, STXBP2, RAP2A, AC004866.3, ADAMTS10, ZFPM2, CNTNAP3P2, PLPP7, AC074375.1, PARD6B, TNFRSF10B, EPS8, CSF3, EPHX1, PTPRB, PALMD, DAPK1,
RP11-64D22.5, FBN1, APLN, ERRFI1, SSH2, CNTNAP3B, RGS5, AFF1, CDH13, SLC7A2, OR12D3, PLIN4, IL6ST, GXYLT2, BGN, HPD, TANC1, ST3GAL1, LOC100421166, PCP2, COL5A1, TSSK1B, MEST, PLXNA2, EDIL3,
LDLRAD3, BAMBI, EPDR1, TBC1D9, RP11-17G11.1, NEBL, FOXO3, B4GALT1, PLA2G4A, EPAS1, RBM17P2, CDH19, IL1R1, SUSD2, CTA-298G8.2, GASK1B, INMT, LTF, RP11-47G11.2, GAS2L2, CCDC190, EGLN1, PF4, EPB41L2, RGS4
